Organism: Caenorhabditis elegans
Source: WormCat

Genes (6):
sax-3, rom-3, rom-5, rom-2, rom-4, rom-1

Category: Signaling: rhomboid
